# JJN-3

Organism: Homo sapiens
Source: Enrichr library DepMap CRISPR GeneDependency CellLines 2023
Set type: genes whose CRISPR knockout reduces the fitness of a cancer cell line
Resource: https://depmap.org/

Genes (535):
AARS2, ABHD11, ABHD17A, ACSL4, ADAT3, ADH5, ADSS2, AIFM1, AK2, AKTIP, ALDH18A1, AMFR, AMY2A, ANKRD52, ANP32E, AP3S1, APBA2, AQP12B, ARF1, ARF6, ARID1A, ARID2, ARID4B, ASPM, ATIC,
ATP1B3, ATP23, ATP2B1, ATP5ME, ATP5MG, ATP5MGL, ATXN2, AURKAIP1, BAP1, BAZ1B, BCL2, BET1, BLM, BLOC1S3, BMF, BRAP, BRCA2, BRD2, BRD7, BTAF1, C17orf58, C1QBP, C3orf38, C3orf62, C9orf78,
CA5A, CAB39, CAD, CAMLG, CAND1, CARM1, CARS2, CASC3, CBFB, CBX1, CCDC12, CCDC6, CCNC, CCND2, CCNF, CDC25B, CDC50A, CDCP2, CDIN1, CDK6, CEP131, CEP55, CHCHD3, CHD8, CHKA,
CHTF18, CHUK, CIAO2A, CIITA, CIT, CIZ1, CMIP, CNBP, CNN2, COA3, COA5, COA6, COA7, COASY, COMMD7, COQ10B, COQ2, COQ5, COX14, COX15, COX5B, COX6B1, COX6C, COXFA4, CPAMD8,
CPOX, CREG1, CRTC2, CTDSPL2, CWC25, CXCL1, CYC1, CYP2A13, DCAF15, DCAKD, DCP2, DDA1, DDX39A, DHODH, DHX30, DICER1, DLD, DLST, DMXL1, DNAJA1, DNAJB6, DNLZ, DOT1L, DPM2, DPM3,
DPY30, DRAP1, DROSHA, DTX2, DUXA, EARS2, EEFSEC, EFR3A, EIF3K, EIF3L, EIF4EBP2, EIF4ENIF1, ELAVL1, ELOF1, EMC4, ENDOG, ENO1, ENPP7, EP300, EPC1, EPOP, FAF2, FAM110D, FAM50A, FANCI,
FARS2, FASTKD4, FBLIM1, FBXL6, FBXO11, FGFBP3, FIS1, FLI1, FLII, FOXO3B, FPGS, FURIN, GADD45GIP1, GART, GATC, GCSH, GIGYF2, GLS, GMNN, GOLGA8R, GOT2, GRK6, GRSF1, H1-2, H2AC21,
H2AC7, H2AC8, H3C4, H4C5, HAPSTR1, HARS2, HAX1, HCN2, HEATR3, HES7, HEXIM1, HEXIM2, HIGD2A, HJV, HK2, HLA-C, HMGN1, HNRNPA1, HNRNPA2B1, HNRNPF, HOXD13, HSF1, HSP90AB1, HUS1, IGF1R,
IKBKB, IKBKG, IKZF3, IMMT, IMPDH2, INTS14, IPPK, IRF4, IRS2, ISCA1, IST1, ITPK1, IWS1, JUNB, KCNJ9, KEAP1, KIF14, KIF18B, KIFBP, KPNA2, KRABD5, KRT31, KRTAP10-9, KRTAP17-1, KRTAP4-8,
KRTAP5-1, KRTAP5-3, LAGE3, LAMTOR4, LARS2, LCMT1, LDB1, LGALS9B, LIAS, LIPT1, LLPH, LRRC37B, LSM12, MAF, MAF1, MAFK, MAP1LC3B, MAPKAP1, MARCHF5, MBTPS2, MCMBP, MEAF6, MED10, MED16, MED23,
MED24, MED7, MEN1, METTL15, METTL17, MICOS10, MIOS, MLX, MMGT1, MNT, MPV17L2, MRPL12, MRPL14, MRPL17, MRPL18, MRPL19, MRPL2, MRPL20, MRPL23, MRPL28, MRPL3, MRPL40, MRPL44, MRPL46, MRPL47,
MRPL50, MRPL51, MRPL54, MRPL58, MRPL9, MRPS15, MRPS18B, MRPS2, MRPS25, MRPS26, MRPS27, MRPS28, MRPS31, MRPS6, MRPS9, MSL1, MTHFD1, MTIF2, MTRF1L, MYB, MYBL2, MYO9B, NAA35, NACA2, NACC1,
NAMPT, NCOA5, NDUFA1, NDUFA10, NDUFA2, NDUFA5, NDUFA6, NDUFA8, NDUFA9, NDUFB4, NDUFB6, NDUFB8, NDUFS1, NDUFS2, NFATC2IP, NFE2L3, NFKB1, NFKB2, NFKBIE, NIPBL, NME2, NMNAT1, NPEPPS, NPM3, NRAS,
NRBF2, NSMCE1, NSMCE4A, NXT1, OGA, OGFR, OR10H1, OR1E2, OR6C6, OST4, PAXIP1, PBX2, PDCD6, PDSS1, PFAS, PHF12, PI4KB, PIM2, PKHD1, PLEKHM1, PMM2, PNISR, PNKP, POGZ, POLE4,
POM121, POT1, POU2AF1, POU2AF3, POU2F1, PPCDC, PPCS, PPP1R3E, PPP4R3A, PPP5C, PPP6C, PRAMEF20, PRDM1, PRKAG1, PRORP, PRPF39, PSMG1, PTAR1, PTBP1, PTCD1, PTMS, PTTG1, RAB13, RAB5C, RAB6A,
RAB7A, RAC3, RAD51B, RANBP1, RARS2, RBM10, RBM15, RBM18, RBM33, RBSN, RCC1L, RELA, RELB, RER1, RFK, RFWD3, RGP1, RICTOR, RMI2, RNASEH2A, RNASEH2C, RND1, RNF40, RPRD1B, RPUSD4,
RRAGA, RSPH9, RSRC2, RUNX2, SCAF1, SCAF4, SCAF8, SCG5, SCO2, SCYL1, SDHAF2, SDHB, SETD1B, SETD2, SFR1, SFTA2, SIGLEC11, SIMC1, SINHCAF, SLC20A1, SLC25A38, SLC25A5, SLC2A1, SLC31A1, SLC4A7,
SLC6A8, SLMAP, SMARCA4, SMARCD1, SMARCD2, SMG8, SMG9, SNAP29, SNRPA, SPAG5, SRSF4, SRSF9, SSBP1, SSBP3, SSH2, STAG2, STAMBP, STEEP1, STK11, SUGP2, SUPT3H, SUZ12, TAC4, TADA3, TAF1D,
TAFAZZIN, TARBP2, TBC1D28, TBL1XR1, TCERG1, TEKT2, TEPSIN, TEX44, TFAP4, TFPT, TGFBRAP1, THOC6, TIMM8A, TIPARP, TIPRL, TM2D1, TM7SF2, TMEM161B, TMEM242, TMEM276, TMX1, TNFRSF8, TNPO1, TOR1AIP2, TOX4,
TRIM61, TRIR, TRMT10C, TRUB2, TSC1, TSC2, TUFM, TWF1, TXNRD1, UBAP2L, UBE2A, UBE2V1, UCHL5, UFM1, UMPS, UQCR10, UQCRB, UQCRQ, UTP14A, UXS1, VKORC1L1, VMA21, VOPP1, VPS16, VPS29,
VPS39, VPS45, VPS52, VPS54, VPS8, VTI1B, WAC, WARS2, WASHC3, WASHC4, WASHC5, WDR73, XCL1, XPO4, XRCC2, YME1L1, YPEL1, ZC3H10, ZC3H13, ZC3H3, ZDHHC18, ZEB2, ZFC3H1, ZFP36L2, ZMYND8,
ZNF143, ZNF217, ZNF273, ZNF281, ZNF468, ZNF469, ZNF506, ZNF687, ZNHIT1, ZRANB2
